GOBP_APPENDAGE_MORPHOGENESIS
Homo sapiens, MSigDB 2026.2.Hs, GO biological process

appendage morphogenesis

Exact source: GO:0035107

Members (63):
IHH, PCSK5, ZBTB16, SALL1, ZNF358, TWIST1, SOX9, OSR1, IFT122, WNT7A, SMAD4, COL3A1, SHH, ECE1, TBX3, RARG, TBX4, NOG, CACNA1C, PLXNA2, TFAP2B, IQCE, MAP3K20, PITX1, WDPCP,
OSR2, NFIA, MSX1, MYH3, CTNNB1, TFAP2A, FBXW4, VPS54, PTCH1, TBX5, HDAC1, NPR2, SALL3, INTU, WNT3, SKI, MUSTN1, GLI3, TGFB2, HDAC2, ZNF219, COL2A1, HOXA11, PRICKLE1, CIBAR1,
MEGF8, FGFR2, MBNL1, SEMA3C, CREBBP, AFF3, TBX2, CYP26B1, ZIC3, ZNF141, SP9, TMEM107, NIPBL
